Decreased Effector Memory CD8-positive, Alpha-Beta T Cell Number (MP:0010851)
Mus musculus, Enrichr library KOMP2 Mouse Phenotypes 2022

Set type: genes associated with a phenotype
Resource: https://www.mousephenotype.org/

Genes (9):
- Bach2 (BTB and CNC homology, basic leucine zipper transcription factor 2)
- Bahd1 (bromo adjacent homology domain containing 1)
- Card11 (caspase recruitment domain family, member 11)
- Clpp (caseinolytic mitochondrial matrix peptidase proteolytic subunit)
- Cog6 (component of oligomeric golgi complex 6)
- Dph6 (diphthamine biosynthesis 6)
- Gmds (GDP-mannose 4, 6-dehydratase)
- Hbs1l (Hbs1-like (S. cerevisiae))
- Tmem127 (transmembrane protein 127)
